astrocyte activation
Mus musculus, Gene Ontology annotations

A change in morphology and behavior of an astrocyte resulting from exposure to a cytokine, chemokine, cellular ligand, or soluble factor.

Identifier: GO:0048143
Parent terms: is a glial cell activation; part of astrocyte development
Child terms with annotated genes: astrocyte activation involved in immune response (4)
Aspect: biological process
Evidence codes: IBA biological aspect of ancestor; IDA direct assay; IEA electronic annotation; IGI genetic interaction; IMP mutant phenotype; ISO sequence orthology

Genes annotated directly (14):
- Adora2a (adenosine A2a receptor): involved in, ISO; IEA
- Ager (advanced glycosylation end product-specific receptor): involved in, IEA; ISO
- Agt (angiotensinogen): acts upstream of or within, IMP PMID:9734405
- C1qa (complement component 1, q subcomponent, alpha polypeptide): involved in, IGI with UniProtKB:P05067 (occurs in amyloid-beta complex; occurs in hippocampal formation) PMID:15269255
- C5ar1 (complement component 5a receptor 1): involved in, IGI with UniProtKB:P05067 (occurs in brain; occurs in cortex) PMID:19561098
- Cntf (ciliary neurotrophic factor): involved in, IBA; ISO
- Ifng (interferon gamma): involved in, IGI with UniProtKB:P05067 (occurs in hippocampal formation) PMID:20368278; ISO
- Ifngr1 (interferon gamma receptor 1): involved in, IGI with UniProtKB:P05067 (occurs in hippocampal formation; occurs in cerebral cortex) PMID:17255335
- Il1b (interleukin 1 beta): acts upstream of or within, IDA PMID:28377412
- Naglu (alpha-N-acetylglucosaminidase (Sanfilippo disease IIIB)): acts upstream of or within, IMP PMID:26607664
- Psen1 (presenilin 1): involved in, IEA; ISO
- Smo (smoothened, frizzled class receptor): acts upstream of or within, IMP PMID:23680462
- Tnfrsf1a (tumor necrosis factor receptor superfamily, member 1a): involved in, IMP PMID:17884256
- Trem2 (triggering receptor expressed on myeloid cells 2): involved in, IGI with UniProtKB:P10636 (occurs in piriform cortex; occurs in hippocampal formation) PMID:29073081

Genes annotated directly: involved in, ISO (5):
- Zeb2 (zinc finger E-box binding homeobox 2)
- Fpr3 (formyl peptide receptor 3)
- Fpr2 (formyl peptide receptor 2)
- App (amyloid beta precursor protein)
- Egfr (epidermal growth factor receptor)

Further genes annotated to more specific terms (2):
- Grn (granulin)
- Lrp1 (low density lipoprotein receptor-related protein 1)
